Cell type: Stromal cell, Olfactory neuroepithelium
Species: Homo sapiens
Database: CellMarker 2.0
Cell Ontology: CL:0000499
Papers: Single cell analysis of olfactory neurogenesis and differentiation in adult humans. Nature neuroscience 2020 (PMID 32066986)
Tissue: Olfactory neuroepithelium
Condition: normal

Marker genes (3):
- CLEC11A (C-type lectin domain containing 11A): experiment (PMID 32066986)
- LUM (lumican): experiment (PMID 32066986)
- DCN (decorin): experiment (PMID 32066986)
